Idionycteris phyllotis: curated Gene Ontology annotations
Source: UniProt-GOA
Evidence codes: ISS sequence or structural similarity

mitochondrial inner membrane (cellular component, GO:0005743)
- MT-CYB (Cytochrome b): located in, ISS
